Organism: Sus scrofa
Source: Gene Ontology annotations
Aspect: biological process
Evidence codes: IBA biological aspect of ancestor; IEA electronic annotation

Genes annotated directly (1):
- TNFRSF13B (TNF receptor superfamily member 13B): involved in, IBA

Genes annotated directly: involved in, IEA (5):
ATM, CTLA4, MNDA, RC3H1, TYROBP

GO term: negative regulation of B cell proliferation
Any process that stops, prevents or reduces the rate or extent of B cell proliferation.
Identifier: GO:0030889
Synonyms: down regulation of B cell proliferation; down-regulation of B cell proliferation; downregulation of B cell proliferation; negative regulation of B lymphocyte proliferation; negative regulation of B-cell proliferation; negative regulation of B-lymphocyte proliferation
Parent terms: is a regulation of B cell proliferation; is a negative regulation of lymphocyte proliferation; is a negative regulation of B cell activation
Regulates: negatively regulates B cell proliferation
